Organism: Homo sapiens
Source: ChEA3 tissue library, other lower GI
Content: genes co-expressed with the factor in samples of this tissue

Co-expressed genes (300):
DUXAP9, RPSAP41, FAM90A2P, TPTE2, SCAMP1, TRGV7, RP11-55J15.2, RP11-295P9.13, YTHDF3, RP11-495P10.10, SUGT1P1, FAM91A3P, KIZ, ZNF512, AC007875.2, RP11-453E17.3, LINC03124, AC007283.4, AC010547.9, TCAF2P1, SMURF2P1, AC068279.3, CTD-2313N18.7, CTD-2649C14.1, AC009120.3,
RP11-50E11.2, RPS21P4, PCBP2P1, RP11-128B16.5, CDRT15, RP11-369J21.13, OR2A1, RP11-382B18.5, DEFB109D, RP11-303G3.6, RP11-723O4.3, CEP164P1, UBE2Q2P6, C1QTNF9B, OOSP1, RNY4P13, ZP3RP, RP11-23J9.7, RP11-848G14.2, ANKRD18DP, PGBD4P3, UBE2L4, PPP1R2, RIOX1, RP3-465N24.5,
AC144568.4, RNF2P1, PDPK2P, ANKRD18CP, RP11-404P21.9, ZNF705EP, RRN3P2, PFN1P6, TRGV2, RP11-15B24.5, PTCHD3P1, OR5BK1P, MRPS31P4, RP11-206L10.8, UOX, RP4-614O4.11, AC090958.5, PLGLB2, BP-2171C21.2, CTD-2547E10.6, SNX18P26, RP11-262H14.11, PARGP1, RP13-210D15.9, SMIM35,
RP11-885B4.2, PKD1L3, RP11-250H24.2, RP11-433C9.3, AF011889.5, RP11-23J9.6, AC073464.7, CCDC179, RP11-576N17.3, LILRP2, ATXN3L, CCL27, CCDC196, DEFB109B, C1QTNF9, AC092835.2, NBPF5P, RP11-402G3.5, RP4-777O23.3, FAM91A1, OR5BT1P, RP11-100G15.12, AC007228.8, ENPP7P4, HMGN2P20,
OR52H2P, CD99P1, AC005779.2, RPL23AP1, GOLGA8M, IDSP1, RP11-248C1.3, AC007326.1, HCG27, PDZK1P1, AP002884.2, OR52V1P, BMS1P21, AC010642.2, RP11-345F18.1, ALX3, PIK3R6, DEFB109A, TRGV4, RP11-403I13.9, KDM4E, GS1-600G8.4, LDHAL6B, DCP1A, AC055876.1,
RP11-550I24.3, BEND3P3, RP11-83J16.3, RP11-84A14.6, TRGV8, RP11-69H7.2, ESRRAP2, TRGV1, BX004987.1, CH17-478G19.2, AP1B1P1, XXBAC-BPG181B23.6, MRPS6P2, AC096579.13, ZBTB32, RP11-690I21.3, TRGV3, MYADML2, RP11-15B24.3, PPP1R2P1, NUP210P3, NLRP3P1, RP11-403I13.4, RP11-756A22.7, RP11-141C7.5,
RP5-1059H15.1, TRBV27, AKR1C8, IGHE, OR8B1P, SLC6A21P, RP11-586K12.13, ACSM4, RP11-62H7.3, RBMY2TP, XX-FW81066F1.2, PARP4P3, LRRC77P, GLUD1P6, SLC25A24P1, AC130709.1, RP11-141C7.2, RP3-511B24.5, PRIM2, CPLX3, RP1-172N19.1, SEPTIN14P19, RP11-43F13.1, RPL23AP18, ST3GAL1P1,
GPR79P, FAM187B2P, TRBV11-1, RP11-343C2.9, IFNWP19, SPTLC1P1, BMS1P7, ENPP7P7, CYP4F23P, FAM74A3, TMEM247, CTC-250P20.2, ANTXRLP1, CTD-2575K13.6, PTMAP4, RP11-214K3.25, AC114737.3, TAS2R12P, RP11-123K3.4, RP11-553K23.2, AC025263.3, CEACAM20, RP11-12A20.11, SLC25A24P2, BTG1P1,
OR10Y1P, ANTXRL, BP-2189O9.2, IMPA1P1, BMS1P2, HNRNPA1P62, RP11-215A19.2, HMGN2P28, GLUD1P2, TRGV5, PAGE5, TRBV11-3, VENTXP6, ENPP7P3, RP11-697N18.3, ENPP7P2, FAM238A, PRSS51, RP5-937E21.8, RPS24P14, HCG22, OR2A42, RP11-236F9.2, BMS1P3, RP11-456N14.6,
KRT17P4, PFN1P3, SPDYE18, OR8T1P, RP11-131M6.1, GS1-259H13.13, AC093724.2, HSFY2, RP11-1223D19.2, RP11-495P10.9, RP11-440I14.4, SVIL2P, RFPL1, CD101, CTXN2, ALPP, MOXD2P, RP4-803A2.2, PFN1P4, RP11-481L19.3, RP11-508N22.9, SMIM2, TIRAP, HNRNPA1P7, HMGN2P47,
HMGN2P27, RBBP4P2, RP11-481L19.2, NIPA2P1, API5P2, RBMY2EP, RP11-157L3.6, UBE2L2, TSLP, KRT89P, CTD-2134P3.2, RPL23AP51, RP11-403F21.4, STRIP1, ACTN3, SIGLEC6, RP11-1305N21.3, CTC-479C5.6, CHRNB2, NBPF4, RP1-283E3.4, ACKR5, IL36RN, RP11-403P17.5, RP11-474N8.9,
RP11-10K17.3, LY6L, RP11-392E22.5, RP11-505K9.4, NME2P1, PTMAP3, RPS9P1, NBPF6, RPL23AP11, OR5BA1P, RP11-119D9.4, AC027682.1, SNX18P2, RP11-702H23.2, FAM27B, GPN1, RP11-741G21.1, HMGN2P35, FAM25A, RPL13P6, RP11-454P7.3, C5orf67, AC016582.2, AC213203.1, PCBP2

Transcription factor: ZFP92 (ZFP92 zinc finger protein)
